# transcription from rna polymerase ii promoter

Organism: Homo sapiens
Source: Harmonizome dataset GO Biological Process Annotations 2015
Set type: biological process

The synthesis of RNA from a DNA template by RNA polymerase II, originating at an RNA polymerase II promoter. Includes transcription of messenger RNA (mRNA) and certain small nuclear RNAs (snRNAs). (Gene Ontology, GO_0006366)

Genes (496):
ABT1, AFF4, AHR, ALX1, ALYREF, ARID4A, ARNT, ARRB1, ARRB2, ASH1L, ASH2L, ATF1, ATF2, ATF4, ATOH1, BATF3, BHLHE22, BHLHE40, BHLHE41, BMAL1, BMAL2, BMPR1A, BMPR2, BTF3, C5AR1,
CBFB, CC2D1A, CC2D1B, CCNH, CCNK, CCNT1, CCNT2, CDC40, CDK7, CDK9, CDX2, CEBPA, CEBPB, CEBPD, CEBPZ, CHD5, CIRSR, CLOCK, CLP1, CNOT2, COPS2, COPS5, CPSF1, CPSF2, CPSF3,
CPSF7, CREB1, CREB3, CREB5, CSTF1, CSTF2, CSTF3, CTDP1, DDIT3, DDN, DDX21, DEAF1, DEK, DHX38, DTX1, DUX1, DVL1, DVL2, ECD, EGR1, EGR2, EHF, ELF1, ELF2, ELF3,
ELF4, ELF5, ELK1, ELK3, ELK4, ELL, ELL2, ELL3, ELOA, ELOA2, ELOB, ELOC, EPAS1, ERCC2, ERCC3, ERCC6, ERF, ERG, ETS1, ETS2, ETV1, ETV2, ETV3, ETV3L, ETV4,
ETV5, ETV6, ETV7, FAM170A, FEV, FLI1, FLNA, FOS, FOSB, FOSL1, FOSL2, FOXA1, FOXA2, FOXA3, FOXB1, FOXB2, FOXC1, FOXC2, FOXD2, FOXD4, FOXD4L1, FOXD4L3, FOXD4L4, FOXD4L5, FOXD4L6,
FOXE1, FOXE3, FOXF1, FOXH1, FOXI2, FOXJ1, FOXJ3, FOXK1, FOXL1, FOXL2, FOXM1, FOXN1, FOXO1, FOXO3, FOXO4, FOXP1, FOXP3, FOXQ1, FOXR1, FOXR2, FOXS1, FUBP1, GABPA, GATA1, GATA3,
GATA4, GATA5, GATA6, GCM1, GFI1B, GLI1, GLIS1, GLIS3, GMEB2, GRHL3, GTF2A1, GTF2A1L, GTF2A2, GTF2B, GTF2E1, GTF2E2, GTF2F1, GTF2F2, GTF2H1, GTF2H3, GTF2H4, GTF2I, GTF2IRD1, HAND1, HCFC1,
HES1, HEY1, HEY2, HEYL, HIF1A, HIF3A, HLF, HNF1B, HOXD13, HSF2, HSF2BP, ICE1, ICE2, IRF1, IRF3, IRF7, IRF8, IRF9, JUN, JUND, KAT2A, KDM5A, KLF11, KLF13, KLF4,
KLF5, KMT2A, LCOR, LCORL, LDB1, LEF1, LHX1, LHX2, LHX3, LIF, LMO2, LMO4, LSM10, LSM11, MAF, MAFF, MAGOH, MAMSTR, MAX, MBD1, MED1, MED11, MED12L, MED13L, MED16,
MED18, MED19, MED20, MED22, MED4, MED9, MEF2A, MEF2C, MEF2D, MEIS1, MEIS2, MITF, MKX, MLLT1, MNAT1, MNT, MSC, MSL3, MSX1, MSX2, MYF5, MYF6, MYOCD, MYOD1, MYOG,
NACC2, NCBP1, NCBP2, NCOR1, NELFA, NELFB, NELFCD, NELFE, NFAT5, NFATC1, NFATC3, NFATC4, NFE2L1, NFE2L2, NFE2L3, NFIB, NFIC, NFIL3, NFIX, NFKB1, NFRKB, NFX1, NFXL1, NFYA, NKX2-1,
NKX2-5, NKX2-8, NKX3-1, NKX3-2, NKX6-1, NMI, NOCT, NR2E3, NR3C1, NRL, NUDT21, OLIG2, OVOL1, OVOL2, PABPN1, PAPOLA, PARP1, PAX1, PAX2, PAX3, PAX5, PAX6, PAX7, PBX4, PCF11,
PDX1, PEG3, PHB1, PHRF1, PIR, PITX2, PKNOX1, PLAG1, PLAGL1, POLR2A, POLR2B, POLR2C, POLR2D, POLR2E, POLR2F, POLR2G, POLR2H, POLR2I, POLR2J, POLR2K, POLR2L, POU1F1, POU2AF1, POU2F2, POU3F4,
POU4F1, POU5F1, POU6F2, PPARGC1B, PPRC1, PRDM4, PROX1, PSMC5, PTH, PTTG1, PURA, RBM8A, RBMX, RBPJL, RELA, RELB, REST, RFX1, RFX3, RNGTT, RNMT, RNPS1, RPAP1, RREB1, RUNX3,
SCAF1, SCAND1, SHOX, SIX3, SLBP, SNAI2, SNAPC2, SNAPC3, SNAPC4, SNAPC5, SNRPB, SNRPD3, SNRPE, SNRPF, SNRPG, SOX10, SOX14, SOX15, SOX17, SOX18, SOX2, SOX21, SOX4, SOX5, SOX7,
SOX8, SOX9, SP2, SP3, SP4, SPDEF, SPI1, SPIB, SPIC, SRF, SRRM1, SRSF1, SRSF11, SRSF2, SRSF3, SRSF4, SRSF5, SRSF6, SRSF7, SRSF9, SRY, SSRP1, STAT1, STAT3, STAT5B,
SUPT16H, SUPT3H, SUPT4H1, SUPT5H, TADA2A, TAF1, TAF10, TAF11, TAF12, TAF13, TAF1A, TAF1C, TAF1L, TAF2, TAF3, TAF4, TAF4B, TAF5, TAF5L, TAF6, TAF7, TAF9, TAF9B, TAL1, TARDBP,
TBP, TBPL1, TBXT, TCEA1, TCERG1, TCFL5, TDG, TFAP2A, TFAP2B, TFAP2C, TFAP2D, TFAP2E, TFAP4, TFDP3, TGFB1I1, THRA, TLE4, TMF1, TP53, TP53BP1, TP73, TRERF1, TRIM24, TRIM29, TRIP11,
TRIP13, TRIP4, TRPS1, TSC22D1, TWIST1, TWIST2, U2AF2, UPF3B, USF1, USF2, VEZF1, XBP1, YBX1, YBX2, ZBTB1, ZBTB32, ZBTB35, ZBTB7B, ZC3H8, ZFHX3, ZKSCAN2, ZNF136, ZNF141, ZNF143, ZNF148,
ZNF174, ZNF18, ZNF202, ZNF215, ZNF345, ZNF444, ZNF446, ZNF473, ZNF488, ZNF496, ZNF518B, ZNF576, ZNF641, ZNF768, ZNF770, ZSCAN1, ZSCAN18, ZSCAN29, ZSCAN32, ZSCAN5A, ZSCAN5B

Link: http://amigo.geneontology.org/amigo/term/GO:0006366
